# dystrophies primarily involving the retinal pigment epithelium

Organism: Rattus norvegicus
Source: Alliance of Genome Resources disease annotations
Evidence codes: IMP mutant phenotype

Associated genes (1):
- Cryba1 (crystallin, beta A1): implicated, IMP (Cryba1<Nuc1Dbsa>) PMID:21266465; IMP PMID:21266465

Further genes annotated to more specific terms (4):
Prph2, Ctnna1, Htra1, Mapkapk3

Identifier: DOID:14252
Parent terms: is a fundus dystrophy
Child terms with annotated genes: patterned macular dystrophy (4)
